Organism: Homo sapiens
Source: DoRothEA, low-confidence levels D and E
Confidence scale: A (highest, curated) to E (lowest, predicted from motifs or co-expression)

Confidence E, negative mode of regulation (1):
- CDH1 (cadherin 1)

Confidence E, positive mode of regulation (811):
ZNF385A, CFAP44, SLC25A39, IGF1R, WSB2, BRCA1, TMEM200B, LINGO4, CDHR3, CD37, ARHGAP31, RIBC1, OR6C1, ARHGAP11B, PPP2CB, EMB, UBASH3B, ZNF423, MUSTN1, HNRNPD, FAM193B, BIVM, MAPK8IP3, PYGM, EBF2,
SEPTIN7, FRAS1, PRKCH, ZNF343, LSM1, IFT122, CARF, ATP5MC2, WDR12, HLA-DQB1, EN1, TXLNB, VWA3B, HSPB7, UROS, SIDT1, CXCL14, CYP20A1, CAD, SLC18B1, GXYLT2, NAGA, CNMD, DEPP1, MGARP,
SOX2, CCN4, TUBGCP5, ANXA11, HIBCH, RALGDS, MED24, RGS4, TMEM185A, CCDC12, ALDH1A1, ANGPTL2, LDLRAP1, TMEM273, FCRL2, SMAP1, ARHGEF10, ANXA8L1, SH2D4B, ASB14, EIF5AL1, MCCD1, AGAP6, FGD3, FNIP2,
UGT3A1, G6PD, CCDC102A, FRYL, STK33, ADAM29, SESTD1, PARP14, PHKA1, TMX3, CTNNA2, SAMD3, AVP, PRRX2, EYA1, RIMS2, KCTD19, CCT8L2, TAS2R40, CATSPERH, SIX2, GSDME, PGPEP1L, GLIS1, SFXN4,
MEN1, DIO3, REPIN1, LCP1, DEFB134, USP34, SNX30, BIRC3, DAAM2, OR5P3, STARD9, SPIRE2, OR8B12, SNIP1, GPAM, ACVR1, TFDP2, TXNRD2, PTN, NPAT, IFNGR1, S100A13, WDR90, LRRC49, SLC39A14,
EMC1, BSND, CD36, PRMT2, ZNF280D, SPMIP6, TIPIN, OR2T1, ZNF586, IFITM3, PALLD, NDN, INHBE, ABCD2, AMY2B, PIGW, KMT5A, ACSM3, BOK, LTBP1, LOXHD1, PCOLCE2, METRNL, TMEM200A, CNN1,
TKT, KLK8, IDO1, KIR3DL2, ADIPOR1, REXO4, UPK1B, PCSK9, CCDC80, ERCC2, PITX1, DAOA, ZBTB7C, CYP4F22, ITSN1, DNAJB4, RIMBP2, NEDD4L, BTBD10, ABCB4, PLD1, TMEM156, XRCC5, GPD1, NCKAP5L,
SLC25A44, SYNE3, DDX39B, LGALS7B, TBL1XR1, TNMD, FTO, TBC1D31, ETS2, MMAB, EPHX1, RND2, GLYAT, WDR59, MTFR1L, KCNH2, MCRIP1, OSBPL1A, SLU7, NOP9, ITIH5, MAP3K11, SPRR2E, SZT2, ZNF561,
ADH6, JMJD8, SLC4A5, LARP6, FSCN2, LEF1, NOL11, CRK, ZCCHC8, CYP19A1, TRAF7, COL13A1, PTPN1, SLC30A9, KALRN, EXOSC8, AIF1, HRC, CLSTN3, DSCC1, SCOC, SLC5A12, MCRS1, EFCAB5, CD1E,
SEC24C, FOXN1, AKAIN1, CSAD, ABCC12, FBLN1, KDM2A, PMPCB, SPATA46, GPX8, SNX1, GSE1, IL12A, PLIN4, ESPN, CABP1, SIX4, SLC47A2, USP3, CBLB, ZNF391, DEFB123, TRAPPC3L, GCLC, AK5,
SCAF11, ASPM, KCNJ16, C10orf71, PLXDC1, APTX, ANK3, HK1, HHIPL1, MOV10L1, ZMIZ1, RNF125, GRM8, SCG5, DDX23, DHX36, BRWD1, IFITM2, KLHL31, DYM, WFIKKN1, ZNG1E, PRDM10, SMC6, ELF3,
CTIF, EIF4E3, ZNF732, MPHOSPH9, ANXA2R, BRIP1, EFHB, CACNB1, NRXN1, VTN, CCDC180, KRT40, KIR2DS2, DCN, GCNT1, DOCK7, RAB34, TMC2, C14orf39, NRGN, MKRN2OS, QSER1, ZNF83, TMEM151B, SYNPR,
GNG2, PJA1, TAAR1, WDR91, AR, CHID1, ADRA2A, PLXNB1, SEPTIN9, PIP4P2, KIF21A, SLC12A6, CPNE4, ATP2C2, MYOF, DDI1, KIR2DS3, SPANXN4, ATOSA, FOXP1, EIF3L, IGSF9, CPSF4, VSIR, TMEM63A,
SFRP2, TMEM59, LRRC36, SPACA6, GNAL, PDE4A, EPPK1, PCK1, ZNF106, BTAF1, CALML6, IZUMO3, C10orf90, SNAI2, SLC25A53, TRIM46, ABCA10, PVALB, ATIC, CPE, FIGN, GPC3, CDKAL1, TMEM100, DDX17,
PFKFB1, SLC46A2, PLB1, NRIP1, NETO1, SARM1, ANAPC5, TRARG1, BACH1, SPIDR, C11orf71, ELP3, KCNA1, CRISP3, FGF13, SFTPC, IFNA1, ADD2, MID2, CACNA1S, PKIB, PRSS16, CCR9, FSBP, RGS2,
SMURF2, SLC5A9, ULK2, TMOD3, TRPM1, IKBKG, TXNL4A, LHX8, MORF4L2, HAPLN2, DCAF1, ODAD1, LCE1C, APBA2, MROH7, TMCO6, SUMF2, MS4A8, SHROOM1, YY1, OR11G2, PTK2, HOXA10, WWC2, FASTKD4,
ATP2B4, MYOG, RTKN2, CHRNA9, MAPK8IP1, ADAP2, TKTL1, TNK2, PLIN1, KAZN, PPP1R1A, MTHFD1, TCIM, CABLES1, GPT, AURKB, NPDC1, FBXW7, SLITRK5, CTNNA3, PRKG1, CCL3, CACNA1D, EPS8L2, KDM6A,
TMPRSS4, SNRNP40, OVOL3, SVOPL, ANK2, STK39, CLVS1, PNKD, PLEKHA5, PPP1R3B, SLC4A4, NSD2, CLEC3B, UMAD1, LZTS2, SFSWAP, ZNF462, SUCO, OR10Z1, PAK4, GUCY1A2, CSNK1A1, PPME1, HTR3A, ALG5,
HAVCR2, CNOT12, R3HDM1, IL32, ASPNAT, KAZALD1, ZEB2, CORO6, ZNF441, FNDC11, TOX4, COL2A1, OR5H6, KLB, NBR1, B3GNT7, RAB27B, PFN2, PCLAF, ELOVL6, IL10RB, PMF1-BGLAP, DPY19L3, ITPR1, SH3BGRL,
HAPLN1, H3C13, RFC4, XG, ANXA6, CXorf65, RPS19BP1, CCDC28B, CXorf58, RNF19A, MFAP5, AKR1C2, CDC50B, OGDH, SLN, C6, TUBGCP4, TANC1, CKMT1A, OCIAD1, DMRTA1, POLDIP2, PKIG, SLMAP, MVK,
HS6ST2, ATP1A2, HLA-DQB2, PYGL, CXCR5, GAL3ST1, FN1, MCCC2, VEGFD, RRH, ALDH3A2, PCDH9, ACTL10, TET1, FAM13A, MMADHC, RAB2B, KCNMB2, RASA1, RBP4, KLF7, ZFHX4, ZNF750, VAMP4, PSEN2,
GRM4, GPR149, C20orf141, GYG2, FNBP1L, APIP, SCN1A, EVA1A, MYOZ1, WDR93, GEN1, DMBT1, RPS20, CCNH, GLI3, NFE2, TBC1D5, TNNT3, SHC1, UPP2, CRYGS, TADA2A, SPRR2G, P2RY12, ACKR3,
NCOA1, TEKTIP1, BAALC, SLC36A4, XPC, ANGEL2, KIDINS220, GNS, AOC3, LVRN, TENT2, WDR25, TTPAL, S100A1, PCDHB15, LARP4, SIK3, HOMER2, PTCD1, TMC1, PLAC8, STBD1, GGPS1, ELOVL3, POLR3B,
MED23, CIMIP2C, PKD1L2, RASAL3, RASSF6, CEP170, RREB1, RPS9, KPRP, NID2, CP, SCARA5, IKZF1, DCDC2B, OR6C75, NR1I2, EIF4A2, ARMCX4, GIMAP2, PDE6H, CAPN14, ANGPT4, BMAL1, USP49, DALRD3,
CHRNG, TWF2, TEDC1, ETV4, COPS4, NRDE2, EML2, ATL2, TRAPPC9, ACTBL2, OR1G1, MYH13, CAV1, SREBF1, UQCC6, ALDH1L2, SNTA1, GRAMD1A, CACNA1E, PKP1, MAP3K2, SYS1, FABP12, SYNE2, ZNF142,
ADCY5, MAN2A1, PPP2R2A, TMEM200C, TPBG, RNF44, CDH3, LARGE2, IFI44L, MKLN1, CEBPA, NFATC2, ANGPTL5, ST6GALNAC1, ARHGAP24, CEMP1, FAT3, CIRSR, CCDC110, PGCKA1, PLEKHG1, HRK, COL25A1, RSPO3, PTPA,
OR2T4, NR2F2, TMEM239, MAST2, IL2, ALPL, SCGB1A1, RPN2, TNFRSF4, PENK, FAM177A1, RTN4RL1, ENO3, CRIPAK, ESS2, LCA5L, RNF212B, RAI1, SULF1, PPFIA4, BRSK2, MMP23B, MAGEB18, STRC, ETV6,
KIR2DL3, RBFOX2, STUM, COQ5, SLC14A1, ACKR1, GZMB, ZNF182, S100A5, KRTAP25-1, SLC39A12, ABCA2, SYT14, PRRX1, AKIRIN2, GIN1, MAPRE2, ZNF263, MCAM, RGS16, AKT2, HEATR6, ST8SIA4, MACF1, CACNA1C,
TTLL12, FGF23, PARD3B, MAP3K8, ACSBG2, GLG1, CCDC82, CHST13, CASTOR3P, C14orf180, EHD3, EIF4E, SLC16A3, CCDC171, SGCG, SCNN1A, FOXH1, G0S2, GTPBP2, SLCO1A2, CASTOR1, DICER1, CDO1, CYSLTR1, APLP2,
CYREN, PRLR, ADAMTS3, ADGRF1, SCN3B, ALPK2, UFSP2, IL13RA1, RGPD1, SMARCA2, CCPG1, PI4K2A, STING1, REST, RPL10, KANSL1L, ARHGEF17, SPHK1, ZCCHC2, FAM170B, TG, SLC22A25, FAM135B, MTSS2, CPB2,
TNFRSF11A, VPS50, OTUD5, DGKB, CNOT10, PMF1, C17orf58, NTS, DEMA1, MICAL2, SSC4D, H2AC16, RAD23B, HOMER3, PRKAR1A, FGFR2, SEMA3B, IGF2, PKDCC, AMMECR1, MIMS1, FRMD4B, TRAPPC12, IFITM1, PLS3,
GLI2, CCDC7, FBN1, PJA2, CNTN5, CHN1, ALDH6A1, ZNF682, TMEM45A, POGLUT2, SLC60A1, FOXD2, CAV2, TBX15, KCNA2, VEGFC, OR51D1, GRAMD4, SCAF8, SPX, CKMT1B, PRPF3, CARS1, SEMA6D, EDNRA,
LMOD2, BEX5, ARHGAP11A, IDS, HDAC7, CDKN1A, NDUFAF3, TNC, AMPH, PHACTR4, OR5I1

Transcription factor: SIX1 (SIX homeobox 1)
